Organism: Homo sapiens
Source: miEAA, NPInter mature

microRNAs (2):
hsa-miR-339-5p hsa-miR-455-3p

microRNA set: EVC
